# amiloride

Organism: Homo sapiens
Source: Harmonizome dataset Guide to Pharmacology Chemical Ligands of Receptors
Set type: ligand (chemical)
Association: receptor-ligand (chemical) associations by expert curation
Measurement: association by literature curation

A monocarboxylic acid amide that is N-carbamimidoylpyrazine-2-carboxamide substituted by amino groups at positions 3 and 5 and a chloro group at position 6. (Chemical Entities of Biological Interest Ontology, CHEBI_2639)

Genes (9):
ASIC1, ASIC2, ASIC3, PKD2, PKD2L1, TRPA1, TRPC6, TRPC7, TRPV2

Link: http://www.guidetopharmacology.org/GRAC/LigandDisplayForward?ligandId=2421
